Barber-Say syndrome
Homo sapiens, Orphanet rare diseases and associated genes

A rare congenital malformation syndrome with neonatal onset characterized by congenital generalized hypertrichosis, redundant skin and facial dysmorphism such as ectropion and macrostomia.

Identifier: ORPHA:1231
Parent terms: is a Secondary ectropion; is a Ectodermal dysplasia syndrome; is a Multiple congenital anomalies/dysmorphic syndrome without intellectual disability; is a Rare disorder with hypertrichosis; is a Genetic multiple congenital anomalies/dysmorphic syndrome without intellectual disability

Associated genes (1):
- TWIST2 (twist family bHLH transcription factor 2): disease-causing germline mutation(s), PMID:26119818
